Set: pancreaticobiliary
Species: Homo sapiens
Database: Harmonizome dataset GeneRIF Biological Term Annotations
Set type: biological term
Association: gene-biological term associations from literature-supported statements describing functions of genes
Measurement: association by literature curation

Genes (9):
APEX1, CDX2, EZH2, HRAS, KRAS, PTGS2, REG1A, SLC29A1, SMAD4
